# positive regulation of interleukin-17 production

Organism: Homo sapiens
Source: Gene Ontology annotations
Aspect: biological process
Evidence codes: IC inferred by curator; IDA direct assay; IEA electronic annotation; IMP mutant phenotype; ISS sequence or structural similarity; NAS non-traceable author statement

Any process that activates or increases the frequency, rate, or extent of production of any member of the interleukin-17 family of cytokines.

Genes annotated directly (21):
- ARID5A (AT-rich interaction domain 5A): involved in, IEA
- CARD9 (caspase recruitment domain family member 9): involved in, IMP PMID:26961233
- CCL1 (C-C motif chemokine ligand 1): involved in, IDA (occurs in CD4-positive helper T cell) PMID:28972028
- IL12B (interleukin 12B): involved in, IDA PMID:16482511; NAS PMID:16482511; IDA PMID:16751425; IDA PMID:17888176
- IL12RB1 (interleukin 12 receptor subunit beta 1): involved in, NAS PMID:16482511
- IL15 (interleukin 15): involved in, IDA PMID:16482511
- IL18 (interleukin 18): involved in, IDA PMID:16482511
- IL2 (interleukin 2): involved in, IDA PMID:16482511
- IL21 (interleukin 21): involved in, IDA PMID:16482511
- IL23A (interleukin 23 subunit alpha): involved in, IDA PMID:16482511; NAS PMID:16482511; IDA PMID:16751425; IDA PMID:17888176
- IL23R (interleukin 23 receptor): involved in, NAS PMID:16482511; IC PMID:17888176
- IL6 (interleukin 6): involved in, ISS (occurs in brain) PMID:25362566
- LY9 (lymphocyte antigen 9): involved in, IDA PMID:22184727
- NOD2 (nucleotide binding oligomerization domain containing 2): involved in, IMP PMID:17919942
- NR1H4 (nuclear receptor subfamily 1 group H member 4): involved in, IDA PMID:21242261
- OSM (oncostatin M): acts upstream of, IDA (occurs in CD4-positive helper T cell) PMID:28972028
- PHB1 (prohibitin 1): involved in, IMP PMID:31899195
- SLAMF6 (SLAM family member 6): involved in, IDA PMID:22184727
- SLC7A5 (solute carrier family 7 member 5): acts upstream of, IMP (occurs in T cell) PMID:24038088
- SPHK1 (sphingosine kinase 1): involved in, ISS
- TGFB1 (transforming growth factor beta 1): involved in, IDA PMID:18453574; IEA

Genes annotated directly: involved in, ISS; IEA (5):
MYD88, OPA1, PRKCQ, RFTN1, ZBTB7B

Complexes and other annotated entities (2):
- Interleukin-23 receptor-ligand complex: involved in, NAS PMID:16482511
- Interleukin-23 complex: involved in, IDA PMID:16482511

Further genes annotated to more specific terms (1):
- BTK (Bruton tyrosine kinase)

Identifier: GO:0032740
Synonyms: positive regulation of CTLA-8 production; positive regulation of Cytotoxic T-lymphocyte-associated antigen 8 production; positive regulation of IL-17 production; up regulation of interleukin-17 production; up-regulation of interleukin-17 production; upregulation of interleukin-17 production
Parent terms: is a positive regulation of cytokine production; is a regulation of interleukin-17 production
Regulates: positively regulates interleukin-17 production
Child terms with annotated genes: positive regulation of interleukin-17A production (1)
